Regulon: AT1G72740 binding targets
Species: Arabidopsis thaliana
Database: Plant Cistrome DAP-seq (O'Malley et al. 2016)
Family: MYBrelated
Product: Homeodomain-like/winged-helix DNA-binding family protein
GEO sample: GSM1925492
Assay: DAP-seq on native, methylated leaf genomic DNA
Peaks: 3691
Target rule: peak summit from 1,000 bp upstream to 200 bp downstream of the gene start

Genes with a peak near their start (1421):
AT2G37530, AT2G43640, AT4G16430, CSK, AT4G08967, AT3G13525, AT5G25270, AHL19, AT2G39400, UBP24, AHBP-1B, CPN10, CLE13, AT3G12775, AT2G05220, TPR13, PCNA1, AT2G27700, AT5G04610, DDB1A, AT3G19880, AT4G30310, AT1G66510, AT5G44350, MEE29,
TAFII21, GYRA, ELF6, AT2G03630, SDRB, AT4G17080, AT4G11580, PDF1.2c, AT4G04110, AT2G05765, AT1G59950, AT5G64190, AT1G64880, AT3G55930, SHS1, AT5G01120, AT4G15000, AT3G46950, GAD4, MYB36, RHL2, TCP1, AT5G38080, AT3G58260, AT1G55928,
INP1, GH9B9, AT3G55940, IMP4, UPF3, NUDT6, NF-YB1, AT3G02555, AT5G55450, SWI2, MIR319a, PMM, AT4G20006, AT2G40205, NDPK1, AT1G06200, IRX1, AT5G38730, AT2G48160, AT5G53640, SAMBA, AT1G79950, AT4G18110, AT5G41774, AT3G61320,
AT4G21720, SMP2, AT3G59150, AT2G44430, AT2G30380, AT2G09970, AT5G06940, BTF3, MBD3, AT1G23100, AT4G04940, AT1G30440, AT5G18380, CUC2, MEE27, GNC, AT4G27620, AT5G37040, WRKY59, AT2G39600, TRM10, AT5G43390, TUA3, CSP3, AT3G24820,
AT1G55040, AT3G55590, AT3G42628, RPS2, AT3G61100, AT3G46050, AT4G17200, ASF1B, IPP2, CPK20, MSP2, AT5G09280, AT1G48900, AGL17, AT1G13630, ASIL1, AT5G48680, AT1G26890, AT4G10390, ESD4, BZIP17, AT1G80060, XDH2, AT1G48200, AT1G21530,
AT4G17390, AT5G16110, PRT6, AT1G48160, AT2G25210, EP1, CDC5, IDH-III, AT4G10970, SAG24, AT5G27330, AT5G13350, LARP1c, AT1G50920, AT5G62950, AT5G63952, VCR, SAC52, AT5G16470, AT3G10580, AT1G06450, AT5G59900, AT3G58960, LINC2, AT1G50270,
SNOR77, AT5G13230, MIR158b, TIM13, IWS2, AT3G45400, AT2G20280, AT5G18880, AT3G13275, AT3G49030, AT2G40360, MEE26, ABCF1, AT3G23955, BDG1, AT5G64816, RPS18C, NTL9, AT1G09590, AT4G12590, AT3G27150, AOX1B, AT5G38720, AT3G09380, PDE247,
AT1G47578, AT1G22950, AT1G62150, AT5G49220, SHM7, AT3G29740, AGD9, AT5G13890, AT5G40530, TON1A, AT3G58440, AT3G57340, AT3G58450, NPX1, U49.1, AT5G28060, IMPA-9, AT1G32140, ATRZ-1A, AT3G53294, AT4G14840, AT3G44590, PDV2, AT4G37820, AT4G20100,
AT1G03743, AT5G43210, CDKC;1, AT4G10680, AT5G38386, AT3G54085, AT3G28270, AT1G44080, AT2G12880, AT5G03380, CRK8, AT3G53650, AT2G39710, AT1G77620, AT1G10385, AT1G35170, AT3G27835, AT5G09390, AT5G60670, SKP1, AT5G64150, MTA, LBD28, PME31, AT2G34910,
AT4G04980, ATARCA, AT3G60510, AT3G53640, DCL1, AT1G42440, AT1G03540, AT5G25440, AT1G10300, AT5G67510, AT1G68300, AT2G35220, ZAT, AT1G28760, VTE1, AT3G10815, AT3G59230, AT3G07310, AT5G52220, AT3G20490, AT1G04350, AT3G55490, ULP1D, AT3G30370, AT2G35747,
EIF3G1, AT4G05080, AT4G13575, TT1, NHL2, COQ3, KNAT7, AT3G11780, AT3G30705, AT3G12290, AT3G16780, NRPB4, AT1G19470, AT2G18190, AT3G55550, AT5G17110, AT1G30350, AT2G18721, AT1G11280, TOC159, AT3G09630, AT5G25757, CBP20, AT1G11990, AT1G54300,
AT5G19480, AT4G02040, RBP47C, BGLU33, EMB2777, SRD2, AT4G22380, CKA3, AT1G48090, U1.5, AT5G55980, AT1G30925, AT3G05070, AT5G04238, AT5G58420, AT5G54450, RP1, AT3G24830, AT4G38940, AT3G56020, AT2G21930, TAF14, NAP57, HTB4, ECT7,
AT3G06240, AT3G53690, AT5G53620, BUB3.1, AT5G41530, AT2G41780, AT1G61730, UBQ1, AT5G13130, AT5G44150, AT4G01355, AT3G19740, ARP, AT3G07030, AT3G17550, SCRL6, AT1G27280, AT3G08943, AT2G16270, AT4G14200, SNOR111, HAI2, AT4G22165, RPL5B, AT3G43290,
ZF3, AT2G41130, IMPA-4, AT2G09795, AT2G42520, AT3G02790, PP2A-3, ISU2, AT2G36160, TIM23-3, SDIR1, AT3G41979, AT1G60640, LSM1B, ISU1, AT5G58005, AT5G48270, AT5G54480, AT3G11964, AT5G18720, FTSZ1-1, AT2G01370, CPK17, AT1G41880, GR-RBP2,
AT5G51300, AT5G35760, AT5G26610, AT1G68185, AT2G33410, AHL18, AT5G60560, SR, AT5G20160, IRE, AT4G11630, AT5G04970, EMB2745, AT3G45560, AT1G79290, AT1G72350, DUF2, SNRNP-G, AT5G45190, AT4G20330, AT4G05553, AT4G00070, AT5G38840, GDPD6, FOA1,
AT1G11100, AT5G66567, HTR11, AT5G37130, IBR5, AT5G63830, ASHR2, AT2G35744, AT5G40880, AT3G58510, ALDH12A1, AT4G15260, AT2G45700, AT5G64420, CKS2, MAC3B, AT1G15680, AT2G30780, AT3G30430, AT3G53440, AT2G01554, RS2Z32, SOB3, ERF15, AT2G01023,
AT4G14315, AT3G54680, ATSMC2, AT2G17960, PIP5K2, AT2G01020, PUCHI, AT1G06710, AT5G37750, DRL1, PPAN, WRKY51, AT1G06650, AT1G33910, AT5G38500, AT5G64600, AT3G58700, NOA1, AT5G27290, PRX52, AT4G16045, AT3G28223, AT3G28230, AT3G16040, AT3G62450,
AT4G03295, SBP1, COX19-2, AT3G17845, AT1G49250, RAP74, JLO, AT1G13160, MIF1, EMB2296, AT2G03500, AT3G02832, AT2G47790, AT4G08370, AT3G61340, AT3G06280, AT1G71420, AT3G01170, AT2G36150, AT1G05925, AT3G16880, AT5G36240, AT3G58676, U1A, AT1G12830,
AT3G10970, AT3G62240, AT1G50575, AT3G21120, AT4G37110, AT5G22340, AT4G08940, AT3G10820, AT1G79020, AT1G57660, LACS9, AT1G11920, AT3G10974, AT1G09690, NRP1, IPK2BETA, ARV1, AT2G28920, AT3G49440, AT3G61980, AT4G32620, AT1G02870, AT5G63350, AT5G30490, AT2G16220,
AT1G74456, AT5G15200, AT5G66562, AT1G09800, AT2G03330, AT3G08947, AT3G52580, MIR166g, AT2G21440, AT1G63206, AT5G37230, AT5G02920, RCY1, AT2G40116, AHL20, VPS20.2, MEE22, AT3G16600, PUR7, AT1G09665, dNK, AT3G10030, AT5G08090, AT1G54550, AT1G13850,
AT5G15670, CLE27, AT2G19910, AT3G19370, AT1G76940, AT4G29760, RBR1, AT4G10260, AT5G54880, AT2G26882, AT2G11910, AT5G11470, AT3G17500, emb1974, AT1G72416, AT1G13000, SLO1, RPS10B, AT4G05380, PP2A-4, AT3G62330, AGL56, AGL81, AT1G12100, AT4G38932,
SULTR1;3, AT3G17620, AT5G10340, ZIP12, PIPK11, AT5G25290, DRB2, LD, AT3G44760, AT5G22450, AT5G56410, AT5G62300, AT3G58560, NGA1, AT5G43640, AT2G22520, AT3G13800, AT4G10596, AT3G28630, AT3G57680, AT1G26880, AT3G53870, TPR5, TPS11, AT4G36032,
AT3G17570, AT4G10510, AT2G32070, AT3G53890, AT4G39200, AT1G22060, RPS13A, AT5G40520, SETH5, AT1G55070, CPB, ASE3, AT3G10750, AT1G08350, AT4G29970, AT2G04650, AT2G03610, CYP71B31, UBQ5, ATPMEPCRC, PHT3;1, RFC1, AT1G06240, DET3, AT2G04840,
AT1G60370, AT5G16130, AT3G60780, MAMI, AT3G22700, AT5G66815, SNOR37-2, AT2G37520, AT4G28440, PMS1, AT4G20340, HDA3, AT3G13990, AT3G19440, CP29, AT5G14240, AT1G18745, AT5G13225, AT2G36930, AT2G45780, AT2G28870, AT3G06710, MIR159a, AT1G58090, PEX4,
AT3G62245, AT1G56555, AT5G66564, AT1G40083, ROC3, AT3G56780, GB1, AT2G08986, AT1G77030, AT5G15660, AT2G28540, AT4G00390, AT1G14430, AT3G22350, AT3G09080, AT1G14950, LARP6b, PRH75, AT4G04760, MIR776, AT1G21160, AT2G06420, AT4G00893, AT1G03746, CAF2,
AT3G44740, CYP712A2, STRS2, KIPK, EIF4A-III, TUB4, AT1G50680, SMU1, AT5G65495, AT5G37870, ERD7, AT5G53270, AT5G01090, AT5G43200, PHR1, AT2G16586, RS27A, AT4G38870, DOF2.4, AT2G43300, AT3G23960, ARP2, AT1G21470, GIF3, AT3G48515,
ATJ6, AT1G07170, AT2G34210, AT5G33806, AT2G34970, AT4G10740, AT5G05720, AT5G11370, PHB5, AT2G47570, AT5G17740, EXO70A2, AT1G32660, CCR1, AT5G57820, AT2G10560, AT1G67120, RSH4, NRB4, HEB2, AT2G04930, AT1G52490, AT1G77730, AT4G27680, CYP86A2,
JAG, AT2G01010, MCM8, LSH1, AT1G74350, AT2G33650, ZIM, AT5G24610, PMH1, DUT1, PIP3, TIF3H1, NOP56, AT5G17510, EFS, DRNL, EDA7, LDL3, AT1G67160, AGL71, AT1G04390, AT1G61540, AT2G19530, AT1G18850, AT1G19025,
AT4G01023, AT1G65483, AT2G34480, GLX2-4, RBL, SAR1, AT3G60245, FH4, AT4G20820, AT3G56770, AT5G46890, AT5G27220, AT3G19080, NUC-L1, AT5G04320, AT3G53860, AT4G30260, AT5G59945, AT3G18640, AT1G01930, AT5G66540, AT1G06645, AT5G18230, AT1G01453, AT5G14150,
AT4G23370, BOB1, AT2G22510, PP2-B10, AT3G13280, AT3G05060, AT1G50040, AT1G76400, AT3G24850, AT3G05560, AT4G34670, AT5G39020, AT5G38390, AT1G63205, GRP4, AT4G37860, ALG12, RPL18, AT1G73530, AT4G37210, AT4G39753, AT1G50450, AT2G17540, AT1G40390, AT5G43490,
AT1G74055, AT2G33190, AT4G37090, AT1G48180, AT1G43140, AT3G25090, AT4G21010, PGY1, AT3G03030, AT2G09990, AOX2, RPS5A, AT3G09860, AT1G75960, SYD, APC2, RGA1, ATX1, AT4G17410, AT3G26430, AT2G43310, FUS3, FBS3, AT1G29660, AT5G30495,
AT3G08610, TFIIB, ISPF, XTH1, AT2G18090, AT3G08740, AT5G42430, AT5G46170, AT1G60360, ABCG28, AT4G14342, EMB269, AT1G55590, AT1G43810, TAF11, AT2G07687, STP7, LRE, AT4G10790, AT5G27230, MUB4, AT1G67455, AT2G39610, GC1, AT1G34030,
ECT2, AT3G27331, AT4G10200, SUS2, AT1G30240, AT3G51690, AT5G18390, AT5G27300, AT3G52690, AT5G01460, AT1G62160, AT1G65907, sks9, AT1G65481, AT1G31520, TLL1, AT4G34660, AT2G41445, AT1G64563, AGL30, AT5G49060, AT2G40720, RSH3, MIR845b, MIR172c,
LBA1, AT2G26135, AT5G25850, RACK1B_AT, MIR402, AT4G27740, TCH2, MIR172d, EMB2773, ATG8D, AT2G03110, AT4G17616, AT4G00160, ATFP8, AT5G10080, AT5G03980, AT4G32800, AT2G04850, AT3G24490, MMH-1, HDG4, AT3G17090, ABCE3, ZFP10, AT3G01890,
AT2G46192, G3Pp4, MTM1, EMB2770, NAF1, AT5G35470, AT5G41780, AT5G02930, ESC, AT3G47190, PIN7, HB-7, TRM11, AT1G71430, AT5G56430, RPAC43, AT3G61715, TIM10, AT3G17490, AT3G51190, FKBP53, emb1379, AT5G51880, AT3G20690, NSN1,
AT1G74580, AT1G08120, AT3G19615, AT1G32580, AT5G40490, AT4G30900, AT4G15460, OBP1, AT4G05270, MIR166a, AT2G19630, AT3G10530, AT5G10070, NFD5, AT5G64541, RMI1, AT5G33370, BGLU13, AT5G37290, AT3G55540, APK4, AT4G19070, RPL12-B, AT3G04840, AT2G14460,
AT3G01160, AT3G15590, AT5G16090, AT2G41120, SEC5B, AT5G14050, AT1G55830, AT1G50910, AT4G10800, CYP96A9, CSDP1, AT1G74300, AT5G09840, AT1G23410, AT4G20920, RPL27AB, RSW3, CYP82G1, AT5G63550, SPP1, AT3G49080, AT2G04800, AT1G11110, AGO4, AT2G33630,
AT5G03000, AT1G07500, TRM9, AT3G13226, ADA2A, AT2G19340, AT4G39750, AT1G14315, GEX3, AT5G60390, AT2G17360, AT1G08270, PRORP1, AT5G05050, AT5G40040, RPK2, MEF22, LUT1, GIL1, AT5G22480, DPMS1, AtRZ-1b, AT1G63210, AT1G75860, ELF4-L1,
AT2G41650, AT1G60610, AT4G11590, AT3G57157, AT2G20950, AT1G70360, RBP47C', AT1G45207, AT4G16030, AT1G03340, AT5G09380, TFIIIA, AT3G53680, AT5G27120, AT1G08400, VAMP724, AT1G06730, AT3G02890, AT2G09838, AT2G04810, THH1, CYCP1;1, AT4G26460, ABCB26, STY8,
AT1G52990, AT1G57830, AT3G20720, emb2171, AT2G41770, MIF3, HAP13, UGT71B8, MINE1, AT3G43240, AT2G39590, AT4G03298, AT1G74050, AT2G15450, TOZ, AT3G23860, AT1G73620, AT3G17626, AtMT4a, AT2G20930, LACS4, EMB975, CYCT1;4, AT5G04310, FAP3,
AT3G09850, AT3G26390, RUB1, AT1G20290, VPS9A, UBC30, ATG6, AT1G05894, AT5G15750, MIR864, AT1G05210, AT3G51644, AT5G56900, AT5G09880, AT5G59385, AT4G21110, AT1G24230, AT5G28465, U2A', AT1G71370, RTE1, AT3G53470, MAC5A, SKIP4, AT5G66558,
AT3G07055, AT1G07135, AT5G62760, THO2, PEX3, AT2G28990, bZIP68, AT4G10450, AT3G13277, AT5G16680, AT3G14670, AT2G37435, EIN2, AT4G23960, AT3G13580, AT1G80850, AT4G22320, STZ, AT2G16880, AT2G30680, FPS2, AT4G14165, BIR6, AT4G36610, AT1G22980,
CYP86A8, PUM14, AT2G01021, WOX2, AT5G21005, ABCI9, AT4G25210, AT1G20950, ATL5, AT2G17350, AT1G29480, AT2G44020, AT1G08360, RRG, AT1G73510, AT1G61990, AHL22, AT3G47080, PSBTN, AT4G01640, LOB, AT3G43280, AT3G21805, AT1G74453, TUA5,
RPC14, AT5G37280, AT5G17440, EIF4G, AT4G23860, AT3G41762, AT1G13010, AT5G06120, AT1G31620, AT4G22180, AT5G27340, AT3G02560, AT3G56030, AT3G60770, AT3G49100, MIR172b, AT2G42510, MEE40, AT1G79300, AT3G17100, SRT1, MEI1, DIC3, AT1G18540, AT4G00234,
PAI3, PRR7, CCT, AT1G70600, AT4G10925, NUP1, AT1G47497, AT2G47200, LYM3, AT1G59453, AT3G55750, AT4G14330, AT1G29418, NPC2, MIR775, HAC2, AT2G04390, AT2G27710, HT1, AT5G16460, IQD7, AT5G07740, AT1G20520, SVL2, RIPK,
AT1G33900, AT1G74820, AT4G33400, SAF1, AT4G25730, AT1G06923, AT2G31610, AGL33, FEZ, AT2G03180, YAO, AT2G07640, EMF1, AT5G56400, AT4G05250, AT1G06440, RIP1, OFP4, AT5G09830, AT5G12220, AT5G46440, AT5G07310, AT1G52300, AT3G06700, SPPL1,
AGL55, AT5G55600, AT1G50690, AT1G23280, AT5G60750, AT4G39470, AT4G11400, AT2G37195, TSK, AT2G47210, AT5G15570, AT5G57120, AT1G73710, AT4G30800, AT1G70420, AT1G36756, DOT5, AT4G26480, AT5G56820, AT2G32850, LAP1, AT1G08280, AT3G12860, AT3G21130, AT5G02815,
PPR40, AT5G05640, AT5G11360, NSH4, AT1G33970, DUO3, ATG2, AT4G14320, AT5G09290, AT3G17560, CYP94B1, AT2G44710, ITPK1, AT5G08050, AT3G08960, AT3G01410, AT1G05740, AT3G03930, AT1G63080, AT5G41500, AT5G11980, AT2G12290, AT3G15356, ULP1A, SK21,
AT5G14160, RALFL27, AT3G42630, AT1G79150, AT5G56370, AT3G02760, AT4G21020, FASS, EDA14, AT2G43110, SYP73, AT1G10490, AT3G41768, SULTR1;2, RBP47B, XRN2, NRP2, AT3G50825, AT4G31985, AT3G04660, AT3G05430, CDC20.1, AT2G36485, AT2G35750, AT5G41490,
AT2G10930, AT1G32650, AT4G32475, AT1G12015, HEC2, AT3G09200, TOC75-I, AT2G25670, AT3G03960, AT2G31600, AT2G33300, AT1G30710, GSTF7, AT2G40802, AT3G12640, AT1G61575, AT3G11740, ATERDJ3A, AT3G43574, CHR5, LOH1, AT3G53430, AT4G24630, AT1G73970, XLG1,
ATPUP13, AT1G78810, AT4G17700, AT2G38920, CLC-A, AT5G41920, AT3G57930, AT5G55720, MIR394a, AT3G02468, AT4G02465, HIRA, AT4G16745, AT1G11470, AT3G58580, AT1G22010, AT3G28500, AT5G61670, AT5G18700, AT3G04640, LOG2, NUA, AT1G75230, SWEET10, SWI3C,
AT4G09440, AT4G11430, AT5G07980, AT2G47090, NLM1, AT4G18100, AT1G08410, DCF, AT5G55750, AT2G11773, AT3G09085, I-2, AT3G57940, ACA8, AT5G57200, AT4G20810, AT3G20710, UBQ6, AT5G64640, AT3G62850, LOI1, pde194, ARPC1B, PTAC9, AT5G02990,
AT3G23420, AT4G12540, AT4G08510, AT2G41840, AT5G26710, TPR2, ROC5, AGL65, AT4G24760, AT3G49910, AT4G00895, AT3G22660, A/N-InvA, MIR158a, SIZ1, AT4G12600, AT5G25450, ROC2, AT5G27110, AtSPO22, HB24, AT2G47100, RPL23AB, AT2G20410, AT1G26750,
MIR779, DDB1B, AT2G44030, AT3G62900, AT3G07750, AT5G44010, AT2G28270, AT2G27980, AT3G57000, AT2G33370, AT3G52660, AT2G39390, AT3G06950, AT2G37190, VSR7, SERAT3;2, CPL1, APD2, MIF2, AT2G18720, FAD6, AT3G16080, AT3G52990, AT5G35910, AT4G39756,
PGR5, LTL1, AT1G19740, MTHSC70-2, AT2G29065, RBP1, AT5G19510, MIRO1, AT3G22230, AT2G35170, AT4G16550, RLK902, AT3G01340, AT5G59540, AT4G13190, BON3, AT1G54290, CAT5, AT1G35900, AT5G44970, AT3G28280, AT4G10750, STY2, AT2G18220, AT5G44345,
RACK1C_AT, AT3G03920, BIOF, ALAAT2, UBP21, AT3G22920, AT3G18840, AT5G35680, Tic20-V, AT5G10110, AT1G24240, AT4G00232, SCL30A, UREF, HDA7, Cpn60beta2, AT4G14345, AT4G13495, AT1G75870, ATSTE24, RANGAP1, UBQ7, AT3G13228, HSP60, AXR4,
AT5G59230, AT1G36950, CYP86C4, LPA1, AT3G06920, AT4G22810, CA2, AT5G17930, WRKY57, NRPB10, AT3G28330, AT1G29720, AT5G66052, AT3G46810, RGTA2, AT3G41761, ARI9, AT1G17790, NRPA2, GolS10, AT3G08620
